Organism: Mus musculus
Source: Enrichr library MGI Mammalian Phenotype 2017
Set type: genes associated with a phenotype

Genes (20):
Atp2b1, Slitrk1, Apom, Cdk9, Cst9, Vti1a, Epha6, Gpx1, Csf3r, Slc6a14, Tdrp, Phf19, Kcnj3, Ucn3, Egfl8, Gprc5b, Cdkn1a, Tst, Gpr65, Xk

Gene list: MP:0004931 enlarged epididymis
